Gene list: Hydroxyprolinuria (HP:0003080)
Species: Homo sapiens
Database: Enrichr library Human Phenotype Ontology
Set type: genes associated with a phenotype
Resource: http://www.human-phenotype-ontology.org/

Genes (9):
- SLC6A19 (solute carrier family 6 member 19)
- SQSTM1 (sequestosome 1)
- ALDH4A1 (aldehyde dehydrogenase 4 family member A1)
- TNFRSF11B (TNF receptor superfamily member 11b)
- TNFRSF11A (TNF receptor superfamily member 11a)
- PLOD2 (procollagen-lysine,2-oxoglutarate 5-dioxygenase 2)
- SLC36A2 (solute carrier family 36 member 2)
- SLC6A20 (solute carrier family 6 member 20)
- PRODH (proline dehydrogenase 1)
